Organism: Homo sapiens
Source: Human Reference Atlas ASCT+B tables
Organ: allen brain
References: Siletti, Kimberly et al. 2022. "Transcriptomic diversity of cell types across the adult human brain." bioRxiv. https://doi.org/10.1101/2022.10.12.511898; https://doi.org/10.1101/2022.10.12.511898

Gene markers (6):
COL5A2, RP11-60A8.1, RP11-167H9.4, AC004538.3, CTXND1, FNDC1

Cell type: CA13_182, allen brain
Located in: hippocampal gyrus (formation)
